RTN4
Homo sapiens, miEAA, NPInter precursor

microRNAs (7):
- hsa-mir-320a
- hsa-mir-206
- hsa-mir-107
- hsa-mir-191
- hsa-mir-6807
- hsa-mir-30c-1
- hsa-mir-216b
